# WEST SYNDROME

Organism: Homo sapiens
Source: Enrichr library ClinVar 2025
Set type: genes associated with a disease
Resource: https://www.ncbi.nlm.nih.gov/clinvar/

Genes (9):
- ARX (aristaless related homeobox)
- CDKL5 (cyclin dependent kinase like 5)
- DDI2 (DDI proteasomal shuttling factor 2)
- KCNQ2 (potassium voltage-gated channel subfamily Q member 2)
- SCN2A (sodium voltage-gated channel alpha subunit 2)
- SCN8A (sodium voltage-gated channel alpha subunit 8)
- STXBP1 (syntaxin binding protein 1)
- UGDH (UDP-glucose 6-dehydrogenase)
- WWOX (WW domain containing oxidoreductase)
